Organism: Homo sapiens
Source: ChEA3 tissue library, adipose
Content: genes co-expressed with the factor in samples of this tissue

Co-expressed genes (300):
ZNF543, APELA, RANBP17, ZNF772, ZBTB3, TET1, SFXN5, UBE3D, BEST1, DNAH14, RP11-176H8.1, TOR1AIP2, NRSN1, ZNF586, AP5S1, PPEF2, ZSCAN5A, SYDE2, RRP8, IRGQ, AP3B2, PDE12, ZNF544, PCDHGB8P, AL513412.1,
MRPS30, GALK2, PCDHGA8, DNAI4, SLC25A51, NMNAT1, KLHL11, PNPO, EFCAB12, NOX5, VTI1A, KPNA6, RP11-333E13.4, CLPB, TMPPE, MTFMT, MTPAP, PLCG2, MTRNR2L8, XPNPEP3, SLC60A2, KIAA1958, SPRYD4, MDM2, AL109923.1,
ZNF805, UQCRHL, NBAS, AC096949.1, LONP2, SACK1A, RIMBP3C, ZNF35, APLF, ZNF587B, CCDC7, INVS, ANAPC1, NBEAL1, ZNF3, ZNF283, ABCA1, RPL7L1P3, DNM1P47, FHAD1, TRUB2, WDR49, FBXO22, PTCD1, CYP20A1,
ZFR2, NUP155, MOCS3, GXYLT2, NF2, SRD5A1, CHP1, INGX, CACUL1, ERCC6L2, NDUFS1, PLA2G10, CAMSAP1, NBPF2P, POFUT3, MTRNR2L1, ZNF233, CEP76, TMX2P1, RP11-613M10.8, DHX8, ZNF394, GATC, SLC25A52, HSPA4L,
TRHDE, RP11-557J10.3, AMBRA1, PLLP, SLC39A9, OXNAD1, BIRC6, MTRNR2L4, ATP5F1AP2, DFFA, MTRNR2L6, MTRNR2L12, LRBA, TBCCD1, ADGRV1, EEF1A1P3, TSEN2, FOCAD, ARFGEF2, HOMEZ, GAPVD1, AMER1, FEM1A, ARSG, ZNF81,
H2BC4, ZNF808, NUDT19, ZNF714, RP11-234B24.6, ZRANB3, LETM1P2, AC127070.1, PRORP, KLHL18, KIAA0586, AL356053.1, HECTD1, HAVCR1, LMTK2, FRRS1, ZBED6, LETM1, MTO1, DNAJC16, FCRLA, CTC-260F20.3, POMK, DMXL1, C5orf63,
POLR1E, ZYG11B, RP11-378G13.2, FAM151A, ZNF485, URB1, ANKRD19P, GUSBP9, ZNF484, SULT1C2, CPLANE1, RAD51B, HEATR3, CEP350, YARS2, WDR3, CLMN, UNC13B, UBE4A, APOC1P1, KDM5A, SLC35F6, CCL16, OTULIN, FARP2,
ZNF79, CLEC16A, H1-2, TMEM33, PPM1D, SLC2A14, FAM151B, EEF1GP1, HSD17B7, ZNF460, MTAP, VMA21, HSPA8P8, MTOR, DHTKD1, ZNF782, TP53RK, KIAA0825, WDR74, CIMIP7, RP11-231P20.6, MTHFD2L, RP11-343H5.4, NCR3LG1, HMBOX1,
XPNPEP1, DIP2B, ZNF106, DLEU1, RNF168, ATR, ZNF669, B3GALNT2, PLCXD1, STARD7, PKD2L1, RP11-570L14.1, GNE, RP11-9J18.1, CENPL, ZFYVE26, NUGGC, MED9, ZNF442, C19orf67, MTRNR2L5, EIF4A1P4, PRDM5, RBM15, FERRY3,
UQCRFS1P1, HLCS, MCPH1, ACSF2, UTP20, CLTCL1, ACY1, MTRNR2L10, CPT2, PRKCE, ASCC3, BTBD18, ZNF280C, TTI1, GNL3L, ATAD2B, ALMS1, H3C4, ZNF573, SDE2, NDUFV3, PGPEP1, RP11-500M8.7, ZNF354B, UGT1A4,
ZNF555, AARS2, FCRLB, POLR1A, SELENOI, ZNF91, BZW1P2, FASTKD5, TMEM78, SPG11, MPHOSPH9, CYP51A1, RLIM, TRMT2B, PCBD2, HIC2, REST, RALGAPA1P1, EEF1A1P32, RP11-288K12.1, RPL17P25, AKR1E2, CDKN1A, ACSBG1, ZNF236,
ZNF407, MLYCD, TCF20, HACD1, TULP4, ZNF121, MTERF1, FAR2, H4C8, MRPL30, SLC9A6, RXRG, ERCC8, AFG3L2, SLC9B1, RP11-1012A1.4, USP6NL, AC010240.2, ZNF562, TRABD2A, NSFP1, AC114755.7, RDH13, GPATCH2L, COX18

Transcription factor: ZNF124 (zinc finger protein 124)
